RPAIN
Homo sapiens, miEAA, miRTarBase mature

microRNAs (4):
hsa-miR-107, hsa-miR-149-5p, hsa-miR-92a-3p, hsa-miR-940
